Organism: Aspergillus nidulans FGSC A4
Source: Gene Ontology annotations
Aspect: biological process
Evidence codes: IBA biological aspect of ancestor; IEA electronic annotation

Genes annotated directly (2):
- ANIA_03651 (WD repeat-containing protein): involved in, IBA; IEA
- ANIA_06142 (nuclear cap-binding protein subunit CBC2): involved in, IBA; IEA

Genes annotated directly: involved in, IBA (8):
ANIA_06143 ANIA_01190 ANIA_06175 ANIA_05499 sub2 ANIA_09109 ANIA_07726 ANIA_07013

Genes annotated directly: involved in, IEA (6):
- ANIA_01245 (proteasome regulatory particle lid subunit SEM1)
- ANIA_02226 (putative THO complex component (Rlr1))
- ANIA_02737
- ANIA_05717 (nuclear import receptor PSE1)
- ANIA_06507 (NCBP1 family protein)
- dbp5 (ATP-dependent RNA helicase DBP5)

Further genes annotated to more specific terms (12):
hulA, ANIA_04293, ANIA_05482, ANIA_06651, ANIA_09398, ANIA_01238, spt6, ANIA_09509, iws1, ANIA_03864, nic96, ANIA_01157

GO term: mRNA export from nucleus
The directed movement of mRNA from the nucleus to the cytoplasm.
Identifier: GO:0006406
Synonyms: mRNA export from cell nucleus; mRNA export out of nucleus; mRNA transport from nucleus to cytoplasm; mRNA-nucleus export
Parent terms: is a RNA export from nucleus; is a mRNA transport; part of gene expression
Child terms with annotated genes: poly(A)+ mRNA export from nucleus (15); mRNA export from nucleus in response to heat stress (1)
